SCYL1 (SCY1 like pseudokinase 1)
Homo sapiens, KEA3, GTEx.coexp library

Content: genes co-expressed with the kinase across GTEx samples

Co-expressed genes (300):
ABCB6, ABCD1, ABCF1, ABCF2, ABCF3, ACVR2B-AS1, ADCY9, ADRM1, ADSL, AIMP2, AKT1S1, ALG3, ALKBH3, ALKBH5, AMFR, AP2A1, AP5S1, APEH, ARAF, ARFGAP3, ARIH2, ARRDC1-AS1, ASPSCR1, ATAD3A, ATG9A,
B4GALT7, BAHD1, BBS4, BCKDK, BOD1, BRF2, BUD23, C18orf21, C19orf47, CACTIN, CAND2, CCDC71, CD2BP2, CDK11B, CDNF, CHCHD5, CHERP, CHMP6, CHRNB1, CLCN7, CLPP, CLTCL1, COA8, COG8, COPS3,
COQ6, COQ8A, CTNS, CTU2, DCAF6, DDX19A, DDX54, DEPTOR, DHRS7, DHX16, DHX37, DNAJA3, DNAJB12, DNASE1L1, DPH2, DPM3, DRG2, DUSP13B, DYM, E2F6, ECPAS, EEF2KMT, EEFSEC, EIF2B2, EIF2B3,
EIF2B4, EIF3C, EIF3G, EIF4EBP3, EIF4G1, ELAC2, EMC3, EMC6, FAF1, FAM222B, FAM89B, FBXO10, FHL3, FKRP, FLII, FMC1, FPGS, GALNT2, GMPR, GPAA1, GPANK1, GPATCH3, GPS1, GPS2, GYG1,
HACL1, HDLBP, HEXIM2, HIF1AN, IFRD2, ING2, INTS15, INTS5, JMJD4, JMJD8, JSRP1, KCMF1, KCNJ11, KEAP1, KLHL21, KLHL41, KPNA1, LBX1, LENG1, LRRC41, LRRC47, LSM10, MAD2L2, MAF1, MALSU1,
MAP2K7, MAST2, MCAT, MED25, MEF2D, METTL1, METTL22, MLXIP, MPG, MPV17L2, MRM3, MRPL14, MRPL2, MRPL33, MRPL36, MRPL38, MRPL40, MRPL43, MTG2, NAA10, NECAB3, NEU3, NFIC, NFKBIL1, NOC4L,
NPLOC4, NR1H2, NRDC, NTMT1, NUBP1, NUP88, OGFOD3, PABPC4, PAM16, PDAP1, PDCD2L, PDLIM3, PGM1, PHKA1, PIGH, PITRM1, PLAA, POLDIP2, POLR2C, POLR3D, POLR3E, POLRMT, POMT2, POPDC1-AS1, PPP3CC,
PREB, PRKAR2A, PRMT5, PRPF40B, PSMA7, PSMB6, PSMC1, PSMC4, PSMD13, PSMD2, PSMD3, PSMD4, PSME4, PTCD1, PTOV1-AS1, RAD23A, RAPSN, RERE, RGP1, RNF121, RNF123, RNF214, RNF25, RNF31, RP9,
RPAP1, RPUSD3, RPUSD4, RRP12, RRP36, RWDD2B, RWDD4, RYR1, SCAND1, SDR39U1, SETD1A, SGCA, SGF29, SIL1, SIVA1, SIX4, SLC25A38, SQSTM1, SRA1, ST3GAL3, STAC3, STK25, STK40, SUPT6H, TADA2B,
TAF6, TAF6L, TBL3, TEAD4, TESK1, TEX261, TFIP11, THAP3, THAP4, THAP7, THTPA, TIGD5, TIMM29, TIMM44, TIMM50, TMED1, TMEM150A, TMEM161A, TMEM186, TMEM233, TMUB1, TOLLIP-DT, TRAPPC4, TRIM39, TRIM52-AS1,
TRPT1, TSPAN17, TSSC4, TTI1, TUBGCP2, TUT1, TWNK, TXNRD2, TYW2, UBFD1, UBIAD1, UBOX5, UBXN1, UFD1, UFSP1, USO1, USP19, USP39, UTP11, UTP4, VCP, VPS4A, WDR24, WDR25, WDR45,
WDR46, WDR74, YBX3, YIF1A, ZBTB42, ZC3H10, ZC3HC1, ZDHHC4, ZFAND3, ZFPL1, ZNF579, ZNF592, ZNF628, ZNF641, ZNF747, ZNF777, ZNF778, ZNF784, ZNF787, ZNF79, ZNF865, ZNHIT2, ZNRD2, ZSCAN21, ZXDC
